Organism: Homo sapiens
Source: ChEA3, literature ChIP-seq library (part 1 of 2)
Content: genes bound by the factor in one published ChIP-seq study

Putative targets (5348):
TGIF2, PAQR9, TRAPPC8, PTK2B, RASGRP3, PIK3R2, GTPBP3, GTF3C5, GTF2F1, SNX9, ITGAE, ST6GALNAC6, MED15, ADAP1, PSPC1, TUBB4B, GALNT7, TRMU, DNAJC16, COMMD9, POU4F3, FCGR2A, PIGP, POLR2A, PYCR3,
TENT5B, MAGOHB, TUBD1, IQGAP2, ERG, STXBP3, HARS2, TTC1, SPACA3, GNG5, SEC14L1, TMC8, POLR3GL, SLC30A9, TAB1, NDUFV2, ZNHIT2, DBNL, TTC19, RHBG, TYW3, RUVBL2, APOL6, EEF1AKMT1, CNST,
JOSD2, HELZ, SLC50A1, NDEL1, PLXND1, ALKBH2, EXOC6, SIKE1, SUGT1P3, JADE2, DPP6, CRY2, SLC25A14, KIF4A, GGPS1, SPATC1, NSUN6, FAM162B, MRRF, AKT2, CEMIP, MYO9B, KAT8, RNPEP, COL4A2,
MARS2, DCAF13, KBTBD2, EMID1, RFX8, NMUR1, NOC2L, EIF4EBP1, MAML1, NDUFAF1, PRR5-ARHGAP8, DUSP3, RAB31, MAML3, ATG4C, ALDH9A1, ATP13A2, STXBP2, FAM178B, INTS5, CDK14, ORC3, GSTZ1, LMF1, CRYBB1,
RECQL5, MRPL54, ECE2, SPI1, CTDNEP1, ARID1A, SLC75A1, DCLRE1B, FBRS, ZNF718, MESD, CACNB2, EEFSEC, MAP3K3, PTPN23, FANK1, AADAC, CHST12, RPL36, WDR43, DHTKD1, TEAD3, PRPF38A, MSL1, CYP4F2,
COX17, HEXIM2, MAPK1IP1L, ITGA4, PAOX, ST7-AS2, NRSN2, CLYBL, ERCC5, HMGN4, SPIN2B, MAL, POLR2G, CPSF7, S100A11, HSD17B2, MAD1L1, PTTG1, AP1S2, DNAJC6, ARHGEF1, MUC6, IPPK, HINFP, VPS33B,
ALG10, NSD1, SDF2, RAD21, SNHG6, POLR3B, RAE1, PRDX6, EMC9, DLGAP3, RGS1, PBX3, ADIPOQ, ZNF79, MOGS, DRC9, TMEM184B, NOSIP, PDZD8, GSDMA, EGFL7, COMMD4, NSFL1C, TEX264, ADIPOR2,
CCT8, SFT2D1, PRPF38B, ADNP, HTATIP2, MED18, CLP1, NUP210, SLC26A2, NFKB1, FBXW11, THRA, GGT7, PEAR1, RNF25, ATP6V0E2, FBXO31, PVT1, CLPTM1, TAS2R41, ZBTB37, F2RL3, MTERF1, MTG2, LMNB2,
RAB40B, IGF1, CHCHD3, ARL6IP5, ARHGAP30, DLG2, ANAPC10, BEGAIN, SELL, FABP6, ORC4, CDK11A, TGFB1, BMP8B, PLXNB2, AHSG, FBXO38, MAD2L1, RNFT2, MARCKSL1, NLRP3, CHORDC1, ARHGAP20, ZNF207, ELP3,
ENTR1, UBASH3B, GRAP2, BICDL3P, PHACTR1, TOMM6, PLEKHF2, N4BP2L2, PDE12, USP5, GJB7, SAAL1, DMAP1, NCRUPAR, TBX19, DAND5, GIT2, RIPOR1, RPL26L1, SFMBT1, NBPF1, EID2B, SPCS1, LCT, UBASH3A,
ATXN3, TXLNA, DYNLL2, IFT70A, SNAPC2, HBP1, ZFP14, ZNF226, EML2, PTPRD, PRX, FBXW2, PLAT, CTSA, RHBDF2, VDAC3, TNIK, TBX10, ZBTB4, SPATA16, FASTKD5, SLC30A7, ATP5MF, IL1B, SLC8A3,
ARHGAP18, ZSCAN32, PFN1, RAB6B, NACA, NHLRC2, ACKR5, EME2, SYN1, SCPEP1, CEACAM8, SFI1, ZFR, ATP5MG, FOXK1, CCL5, BDNF-AS, ZNF562, MIR596, RNASE3, OR4A5, ZSWIM7, DOCK6, ZFP64, UPB1,
LYSMD1, RCOR1, CD180, ADAMTSL3, ANKRD44, ARHGAP22, DPEP1, VANGL2, KIF9, TOPBP1, CHURC1, TNRC6B, RNF126P1, FGFR3, RHPN1, SERPINI1, CAPN8, ERLIN1, TGFBRAP1, ZNF485, BYSL, DBT, DHX8, HECA, FLI1,
LCMT1, ZNF707, LOH12CR2, NOL6, SCRN3, CCDC157, OGT, EHBP1, NLK, PQBP1, AVL9, GCOM1, ANGPT1, SIGLEC9, XAB2, GSC2, CCNJ, CTTNBP2, AP1G1, MS4A8, ZNF568, PRPF31, KRT76, ASS1, ANTXRL,
POLE, RPL27A, CMTM3, FAM78A, CDK5RAP3, PTPN14, BTK, TRMT10A, ZNF774, LBH, CROCCP2, TTF1, PTGS2, TUBA1C, ACTA2, SNAP23, NDUFS1, APBA2, ATP2C2, MMEL1, RFC4, LINC00652, PEX12, SERPINB1, VPS13A,
WASHC4, HOMER1, STK10, ARPC2, SNRPE, CDKN2D, MOB4, CYP24A1, EIF3D, RCN3, SLC16A5, XPO6, FAM66D, PLXNA4, SH3PXD2B, DNAH8, MTFR1, GPR12, PCMT1, PIK3CD, FANCF, CFAP58, TBC1D22A, RSRC1, RELL1,
CALM1, PPP2R2B, ITGA5, KIF1C, PPFIA3, HMG20A, JUND, ERBB2, MRPL10, ZNF222, NUP214, IVD, NKX6-2, H1-3, CCNH, GNAI1, IGFBP7, ZNRF1, OTOS, PSMG4, MAGOH, TIAM1, RPP40, SLC38A10, GOLT1B,
CD33, GABPA, VMA12, DHX34, SF3B1, TAX1BP3, STN1, KLF6, ZSCAN22, SH3PXD2A, ZNF704, CELA3A, RNF166, BAGE, RAB17, ARMC6, ATP6V0A2, DUSP1, PDZK1IP1, IGSF10, CES1P1, RTEL1, LIG1, EPN1, KIAA0513,
SLC39A11, BDH1, ARL2BP, PAPOLG, MMAB, GPR88, TNFSF14, TMEM79, GPAA1, SERTAD2, GSPT2, TBC1D2, DDOST, HIGD2B, LGALS3, RDH16, PHAX, DCAF16, NKIRAS2, BTF3L4, SUCNR1, MTPN, SNRNP200, PIBF1, CHMP1A,
RACGAP1, TASP1, CLSTN3, CHRAC1, FRG1, ABCD3, WIPI2, DYNLL1, SHC4, RPL3, CXCL2, EPS15, TMPRSS13, LRFN3, PTPN7, NOL11, PTK2, TIMCC, MED23, SAMM50, FAM86C1P, SUN3, PARP4, COG3, OVCA2,
CLSPN, GRID1, MLPH, SRBD1, EBAG9, UST, GRK2, SEMA4D, PLA2G1B, CCDC77, RPL37A, CAMSAP1, PLEKHA8P1, LMO2, LIN7C, GRWD1, CFAP251, CRYL1, SLC1A3, CSMD1, MON1B, ZNF672, CD3E, F11R, MTFR1L,
C1QBP, VPS26C, DTNB, TATDN3, EED, RETREG3, PLAAT3, HES5, RBM12B, RUNX3, OSBPL10, SLC67A1-AS, THOC5, FYB1, PIGZ, NPW, LYN, MRPS18C, RAPGEF6, MAMDC2, CHPF2, RPS27L, MAP4K3, MMP14, GNL2,
DAB1, CCDC51, CELF1, BIVM, CFDP1, RRM1, ITPA, PHF20, NIBAN3, SEC13, MIR200C, ZNF814, INPP4A, RPS29, MED26, IFRD1, SLC6A2, PCM1, ETS2, STOM, PTBP1, NFATC2, MLN, USP44, PLXDC2,
AKNA, ATP7B, NUDT1, CCR3, MYPOP, MTX2, TMEM69, PSMA1, NDUFA2, EXOC1, GALNT15, BBC3, MAP7, APPL2, PPP2R5A, SNX8, LRRC8A, KAT6A, MTUS2, FAM171B, CFAP74, ATF4, LEFTY1, SNIP1, GPBP1L1,
FTH1, GOSR2, CCDC71L, ATM, SETD5, DBF4B, TKFC, UQCC1, HNRNPA2B1, ESYT1, ALG3, NRXN1, DDX5, TNPO3, RGL4, ORC5, PIK3R6, ITPKC, FGF18, CA5BP1, MAN1B1, ABCA7, TRAPPC9, ZNF408, H3-3B,
ATRN, ZSCAN12P1, RASIP1, CDK5RAP1, DHFR2, TRIM25, ZNF683, RCHY1, SEPSECS, RASSF2, SERP1, TMED10, LRRC61, RWDD3, SNRPA1, STIM1, LONP2, GAB3, ZFYVE27, MIR31HG, FTSJ3, MIB2, EGR3, PSMB1, TMEM86B,
PRMT3, STX16, LYPLAL1, SPOCD1, CHST6, YEATS4, CADM2, VESTAR, UBC, ARMC7, ZNF81, B4GALT1, PRKG2, SNORA54, KLHL3, GPR6, DUSP5, ARFIP1, SRSF9, SBNO2, THPO, COL6A3, FBXO21, AATF, UBXN6,
MIEF2, CSAD, NDUFB3, LAMA3, ZNF558, PAPPA, ZNF23, THAP6, SEC14L3, GGNBP2, NCAPG, GATAD2A, CD3D, MFAP3, PEX6, PPP6R1, AKR1A1, GDAP2, CDK15, TPMT, COX6B1, PUF60, BAHCC1, WAC, RPIA,
BSPH1, SUGT1P1, SMARCAL1, LPAR1, DLEU2, VPS26B, ERI1, RUVBL1, NOAZFP, NINJ1, RNF167, ZNF579, THAP5, SH3KBP1, MYO1B, GLI4, ING1, ARHGDIB, KCNMA1, TTI1, PIGH, APH1A, CPNE9, CDKAL1, SSBP4,
EBF2, TTC17, ARHGEF18, CATSPERD, EGLN1, TMEM108, CIRSR, SLC25A45, CDC26, CFAP65, FLOT2, KLF9, SYAP1, ATP2B2, CD93, ZNF234, RPL32P3, CWC15, ATXN7L1, RTL3, PTGDR, RBM17, GPR137B, TMEM71, ZNF532,
TOMM40L, MARK3, NFIX, NHERF2, ZAP70, LARP7, PELI2, HDAC9, LYPLA1, ABCG8, MICAL3, CHAMP1, CABIN1, ZNF552, SNURF, DLX3, FAM174A, RBM34, STOML1, GSK3B, COQ6, SLC25A46, RRAS, COL6A2, CAD,
SEC24A, YWHAZ, TFF2, UTP6, NUDT22, OVOL1, TLR1, COMMD2, ARRDC2, TMEM44, RNF139, NUF2, RRS1, TULP1, NARS1, PXYLP1, TCP10L, PDE1B, TUBGCP6, AGER, SEC24B, CD19, PWP1, TACC3, DCLRE1C,
GYPC, FOXP4, SP1, PEX1, TRIM8, NTRK3, CUL2, UMODL1, CALCRL, WDR26, NFYC, PLAA, SLC35A4, MEGF6, ATPAF1, ASRGL1, GCNT3, NEBL, MAN1C1, PRRT2, ZDHHC6, ASNS, COL6A5, LLPH, ADAM8,
TMED4, CDKN1A, ACOX3, MORC2, KBTBD11, NHLRC1, ZDHHC5, COG8, CTSE, CDK5R2, GP5, HMBS, EHD3, AP4B1, FAU, SKAP1, EIF1AD, TSTD2, PLEKHG2, ATP2A2, CERS6, RASGEF1B, N4BP2, DDX55, PSME3IP1,
KRT77, SHQ1, SYMPK, MARCO, LRIG2, TMEM98, MOB3A, ACP1, IFFO1, BLOC1S5, NXF1, EXOC6B, ZNF470, IL6ST, TCAM1P, AFAP1, SPAG8, SLC25A13, CCL16, ELAC2, FBXW7, SSBP1, KLF10, NDUFV1, LCMT2,
ANKRD9, HNRNPLL, RASA2, COLEC11, HIF1AN, LZTS2, MOAP1, DPEP3, GNG7, ZNF460, NAP1L4, CKLF, TBC1D14, CLMN, CENPP, PTPN1, IL1RAPL1, RARA, E2F6, KCNAB2, DYNC1H1, DLEC1, SCAI, CYB561A3, MXI1,
KAT7, COG4, SYS1, SPIRE1, EBF1, NDUFB6, COL6A4P2, CD47, MINPP1, CCT5, CTNNBIP1, KREMEN1, WDR48, SP7, TEKT5, ZNF501, COG7, SNRPC, RAPGEF5, FBXO28, PARVB, FAM114A2, SEMA4A, ZBTB26, PDE11A,
C3, BLOC1S1, USP7, NFE2L3, ENTREP2, SURF6, SNORD12, NF1, EPOR, PTCD2, ANKRD11, ZNF33A, DNM1, TMEM229B, SLC38A11, CUX1, KLF2, AGTRAP, INTS4, MATCAP2, N4BP1, TOP3B, SPG11, GPATCH2, SRP19,
SRRT, NRIP1, ELMOD2, COX18, ADAMTS10, WDR25, FEM1A, IL16, CEP76, KLF5, NGLY1, TXNL4A, DAD1, ZBTB17, ATOSB, NSUN3, PRPF39, MOCS3, ELOC, TERF2IP, TMEM52, NKPD1, SLC38A3, IL21, GALK2,
TECPR1, SLC27A3, CHPF, NABP1, SMOX, CHRNB3, PIK3CA, TMEM179B, CIAPIN1, ARIH1, FBH1, SERBP1, PSMB5, LAMTOR5, SPICE1, MYO18A, ADAT3, RGS10, SVOP, RFX1, CFAP57, KIAA0319L, SYCE2, BECN1, RSL1D1,
STRN4, RFX2, XIRP1, WRAP53, RAP1GAP2, RFX3, KDM5B, SUZ12P1, TRIT1, LAPTM4B, FBXO4, VAC14, NUP160, PKIG, WDFY2, KDM4B, CCDC12, TAF2, FKRP, NCOR2, MORN1, TNFRSF21, LIN7A, BCAN, BET1L,
DDB1, ICOSLG, HEG1, KMT2A, DNAI3, UCA1, RPL24, TRAPPC6B, LRRC32, RBFOX3, SPSB3, SBNO1, NCBP1, ABCB9, PNMA8A, MRPS33, TNC, DIDO1, VAMP1, STK38L, ALKAL1, TMEM14A, NUDCD3, CDK11B, COPG1,
RACK1, DFFB, NUBP2, BCLAF1, KPNA5, PTCH2, STIL, SSR1, ANKRD42, CD109, CEP295, ARPP19, PSEN2, CLIC4, KDM8, NT5M, MOB2, PNISR, MIR570, WDR35, CR2, BCORL1, GPR141, GLDC, GINS2,
GAL3ST2, TMEM43, CBLC, THAP7, MYL9, GTF2F2, RAB10, CIC, CSF2RB, SYNPR, WDTC1, UBLCP1, IL17D, NME1, CYP2A6, AHRR, NSMCE2, PHETA1, VPS39, ZFP3, DNAH6, IVNS1ABP, ZNF45, MRPL58, PABPC1,
GRK5, GJB2, OGFOD2, CTDP1, MBOAT1, BMP2K, ADAM19, APBB3, PFKP, ODF4, SCFD2, SF3A3, GRAMD1A, NOL7, SPTY2D1, BCAS4, CTSG, ATIC, EIF4ENIF1, H4C2, PLAC8, GHRL, MBD1, KPNA4, ADAM12,
ZP1, SSTR3, SIRPA, UVSSA, TNFRSF10C, LIMD2, LRP5L, MRO, TSPAN9, UBR1, TLN1, LRPAP1, GSTO1, GFOD2, PTPRJ, SLCO3A1, TMEM120B, MAP3K5, FRS2, KANSL3, KTI12, CARS1, UPK3A, NLGN1, RPS6KA1,
MRPL27, CSDE1, IRAK2, ORC2, ZBTB49, ARL5C, TOR1A, KCTD1, PPM1H, INTS2, TRIP13, SELENON, ANKMY1, MLNR, MAPK7, MARS1, ZKSCAN1, ZC3H4, TSPAN16, ZNF791, RABGGTA, CARF, TMX4, PPP6R3, TNNI3K,
SLC7A7, PAK2, MED29, KIF20B, ZNF599, SLC6A6, SF3A1, DPEP2, PTPRE, ZFAND3, WDR74, UQCRH, PICALM, RPL10, ACTR3C, TXNDC17, SLC39A13, IMPA1, FYRD1, LIMK2, SPAG7, FAM86B2, PSME3, WWOX, LDB1,
FOXK2, UNC45A, ZNF341, DHRS13, SMARCAD1, NFE2L2, ST14, SRRM1, ABCA3, TMEM40, SNX27, MRPL23, UFD1, CDC16, ZNF580, PLEKHG3, TBC1D23, MTG1, FANCI, FAM156B, PCDH15, FGD6, IL1A, MYNN, PPIL1,
MORN3, ZRANB1, SLC25A53, NFYB, POLR1C, ZNF410, ST3GAL1, RNF125, SOX12, COL20A1, NXPE1, RBMS2, VAMP2, RBM18, PSME4, AZI2, WDR90, XRCC4, CPT2, EDC3, CITED2, TRIP12, SNRPB, MED17, MRPS15,
PEX14, MLH3, SCARNA15, PPM1G, PF4, SERPINB6, TLE6, PCMTD1, PRR5, DTHD1, DDA1, ARTN, S100Z, NDUFA6, ADAT1, NABP2, LCP1, SMG5, BANF1, PDXDC1, CACNA2D4, MAFK, DCP2, TPST2, PDE6D,
WDR73, TSEN34, KCTD16, LSG1, CERS4, CPAP, CHMP1B, INPP5A, CMTM4, MLXIP, TRIM2, TCTA, FAM20C, MYOM2, TYROBP, CHCHD2, SC5D, EPHA1, SLC30A3, CSNK1A1, UBE2M, ACTB, CDK13, FAAH, SLC20A2,
FAN1, CDK17, ZNHIT1, TNKS, BZW1, CRTAC1, ERLIN2, ERCC3, ASB13, GMFG, ZNF544, YPEL3, OCIAD1, DYNLT2, SIRT5, GORAB, TOX4, ITGB1, NXPE3, GLCE, MANBAL, EXOSC4, CXCR2P1, FZD2, PSMA3-AS1,
NTM, NKIRAS1, CCDC30, RAC2, CEP135, DCTN5, VPS37C, RNF182, MRPL47, RYR3, MICAL2, CPNE1, ZNF197, MRPL30, UBXN8, PSMC5, BTG4, DOCK5, SPA17, BIN1, SLC4A1AP, INO80C, TERF2, LIG4, BAG5,
GALNT10, BRF1, HOMER2, SHROOM2, GJA4, ATP5ME, DPM2, DNAI7, KDM4C, MDGA2, GALNT1, TM9SF2, PDIA5, HMOX1, KIF2A, DPY19L4, EXT1, NUDT5, RPS27A, SEMA7A, FAM168A, TMCO6, WRNIP1, SNAPC5, CTDSPL,
AIG1, ZNF383, LYAR, NAIF1, PPP1R9B, GRIP2, MAPK14, SOWAHC, EXTL2, CLCN3, TFB1M, RNF44, MUC4, TAF3, EEA1, NPY4R, ZNF786, PDCD6, DUSP12, MIR632, EFTUD2, DDX19B, ST18, HOXB1, KCTD5,
ITGAL, TMTC1, TRMT61B, CC2D1B, MUL1, SLC35B4, FAIM2, MIRLET7A1, TOMM7, NPTX1, RHOH, PHACTR3, SMAP2, RCN1, NDST1, TXNL4B, CCDC69, SNHG12, KDM2A, REEP1, KLHL20, NBEAL1, RAMP3, GTSE1, CDCP1,
MFN2, TIMCCP1, ACTL8, CAVIN1, CCDC38, BLOC1S4, ZSCAN25, LTA4H, POU2AF1, PAQR8, MORC3, ST7, PCCA, SLC9A7, NRXN2, TRMT6, ICAM5, PSMF1, SKI, RAP2A, SAFB2, DENND2A, TXNDC8, SCYL3, WEE1,
CYTH2, MYCBP2, MELK, RFXANK, GASK1A, PACS2, EIF3M, RFWD3, URB1, LUZP6, FKBP1A, PANX1, ANO6, DENND2D, RPL21, NEU4, VPS25, RAB24, TMSB4X, LSM3, EVL, MKI67, CSF1, SLC7A5, ADGRL1,
PHIP, LPAL2, TMEM231, ZKSCAN2, PCNP, CYFIP1, POC1B, ARFIP2, DNAH2, HSPBP1, ZNF275, ZBTB9, GLRX3, ARHGAP25, CCDC150, NCOA7, TBPL1, MICU2, CCDC71, DDO, BNIP3L, DAPK3, STK36, PRR4, DSCC1,
BIN2, SPG7, MPHOSPH6, SDR39U1, DDX46, PRSS38, HCST, GSN, PSMD12, ACVR1, TCP10L3, UBA2, PPIG, MIR147B, TNFRSF14, LARS2, FBXO45, PRRG2, ATP6V1A, EFNB3, NDUFS3, DYNLT4, BAG4, DCP1B, TIPE2,
RPS6KA5, ITGB5, MRPS25, COPS7B, ITSN1, CD27, POLE3, SSPOP, ZNF517, PXT1, PROM1, NDUFS2, CCDC127, TM9SF4, AMOTL2, MCM7, IMPA2, FBXO33, RARS2, MPP7, AGO3, DYRK4, DLC1, SRRM2, TOGARAM2,
COX4I1, UGGT2, YPEL4, ADAM17, SUPT4H1, TTPAL, CBY3, GNAQ, IRX2, FAM157A, G6PD, METTL15, MARVELD1, ZNF132, ZNF7, LBR, TBC1D10C, GRM2, ZFP91-CNTF, ZNF674, NUP58, ADAMTS4, SNX3, MRPL13, LRCH1,
ZCCHC9, OAF, NDUFAF3, ENO1, IDI1, FRMD3, LRTOMT, L3MBTL2, ABCB5, PARK7, TPM4, RFFL, PPP1R12C, TMEM63A, SAMD12, WBP2, TEX10, MRPS34, DCDC1, PTER, PRMT2, SH3RF3, SLC17A7, MS4A4A, ZNF585B,
SLC25A1, AUTS2, LRRC20, PIK3CG, MYCL, P2RX7, RAP2C, PHTF2, CLTC, CD55, FOSB, NEK6, IQGAP1, OTULINL, KLF16, PSMC6, OR4D9, ARHGAP4, TMCC2, POLR2I, ZFP91, ZNF629, PRELID3B, CDYL2, SNORD7,
MBOAT7, SAMD4A, KCNK12, TRIM48, RIC8B, SHANK3, MAPDA, RPS11, PDAP1, TIGD4, EMC4, ORMDL1, ZNF175, TMPRSS9, ZNF800, INTS8, TRIP11, PACRG, RMDN2, POLR2E, ACACA, BEND7, DECR1, NCAPG2, SULT1B1,
ARF4, MAPKAPK3, AIFM1, MBTPS2, ZCCHC7, TP53RK, FBL, GADD45B, SNAP29, WDR54, PNN, IL15RA, RAMAC, HTR3C, CRELD2, MTF2, NLRP11, EFHC1, EXOC4, CCBE1, POLH, NEIL2, TAF15, SCMH1, GBE1,
TMEM175, TNN, S100B, PAFAH2, FBXW4, BCDIN3D, CACNA1A, OR56B1, PTPRN, ZNF846, PRSS30P, HPSE2, SLC22A16, POLA2, SERINC1, GPC1, EPDR1, RUNX1, DNAH11, NAA20, RRP9, XPNPEP1, ETV5, MAP3K7, B3GNT3,
DERL1, MPZL3, C1S, ST8SIA1, INO80B, DHRS3, PRKAR1B, FAH, SLC2A8, CIAO2B, STAM2, TSKS, EXOSC3, WDR83, NIPBL, ADAM10, NTMT1, EIF3L, PRKAB1, IGFBP4, PDE3A, SRSF5, FRG2, P2RX4, FAM43A,
IMMT, E2F4, MRPS26, CISH, ZNF75A, CTDSP2, KRT1, ADRA2A, ANKRD17, ATP5MK, S100P, PDIK1L, STAT5B, TSC22D4, CDKL1, NAXD, SNAI2, PLIN2, APBB2, HDAC11, POLR2F, FGFBP3, NIFK, PSMD7, MFHAS1,
CABLES1, ADAMTS2, KAT2A, LSM10, ADAMTS7, ZNF827, TSNAX-DISC1, SUOX, ZNHIT3, ZZEF1, EEF1B2, EME1, SNCB, AFTPH, PKM, ORAI1, CCK, AAMP, DUS2, LIMD1, POLDIP2, SCRT2, EPB41L4A, DAZAP2, PPP6R2,
ZNF550, ZNF321P, PTPRF, FGFBP1, MFSD8, CHD1L, H4C6, GPR107, ACTN1, IGBP1, PRR20A, TRMT2A, MIR124-3, GGT3P, PDCD7, NFATC1, LRRC37B, TRMT13, MRPS23, CCDC22, SLC7A5P2, IGF2, ZBTB38, CD99, RPRML,
SLC24A3, MADD, KDM5C, ARHGAP45, NES, PAIP2, KLF7, SLAIN2, LOXL1, LCTL, SLC1A7, ZNF84, RALGDS, ARL6, SMC5, NAT10, THAP12, UBE2B, CD81, NGDN, SLC30A5, ATXN2, LFNG, SRC, MIR611,
CLDND2, STX2, OGFOD1, ITGAV, RPL18A, DDIT3, BICDL1, FAM41C, FKBP1AP1, ZNF487, TFB2M, DPCD, CRIPT, CFAP263, SLC29A3, ZDHHC19, ABTB1, SLC67A2, SDAD1, SLC9A8, EEF1G, RNF14, PNOC, GRIK1, CEP120,
HIRA, HEPACAM, RHOB, DET1, SEM1, ELP2, DNAAF11, GRK6, CHCHD4, INVS, KPNB1, ST20, PER1, CSRP1, ASTN2, FADS1, TRIM47, VPS36, PTRH2, PIGM, ZNF445, GPC5, PTPN4, MUTYH, CYP4A22,
ME3, PARP11, CDK20, SP4, DNAH9, PWWP2A, RGS6, SOD2, FAM8A1, SKP1, FCHSD2, RIPOR2, SNED1, PA2G4P4, ACBD3, ESAM, SLC9A1, MEF2A, CHD5, GOLGA7, RPS25, POLG2, SLC45A4, ARPC3, CCR7,
KLHL18, IDE, SPTLC1, ADRA2C, RPF2, VAMP5, ACTR2, JAK2, GOLGA3, SYP, ZNF235, POLRMT, MAP7D1, FNBP4, H2BC12, EPB41, WDR70, APEH, IL4R, VASP, ZNF784, PRSS22, MYH9, PPIL2, ARL4A,
POLR2H, PDE4DIP, ABRA, DNAJA2, PRR14, DNAJC7, TMEM62, ARHGEF17, AP3M2, GADD45G, TRAPPC2B, ALPK3, INPP5F, DGUOK, ZNF136, SEZ6L, POLL, RAMP1, NUP155, COX7C, EID1, WDR3, HYDIN, TRIM13, XPO5,
ASF1B, SLC39A6, OR2AT4, SNORD83B, DNAJC12, COQ9, DNAJC5B, SOX9, IFNAR1, HELQ, ARHGAP17, RPL26, PRLHR, DCTN2, RNASET2, EIF3A, PDCL, ZBTB11, FAF2, ST3GAL5, OPHN1, SDC4, OSBPL5, POFUT2, TMEM198,
NDRG1, RBMS1, EPS15L1, CTNNB1, CMPK2, PMS2P3, POLI, ERCC1, PDZD11, ARID2, STAT1, ADGRA1, GLYCTK, SCNM1, SYVN1, MYO19, TPCN1, ZNF160, OTUD5, COPS2, TMEM92, CLASRP, POM121C, CWC22, TFRC,
GFM2, ZC3H8, GHDC, CHMP4B, PDZRN3, BIRC6, S100PBP, DMBX1, GPR35, NRF1, PRIM2, RNF121, IGFBP5, PSTPIP2, SEC31A, NLRC5, TMEM132D, KSR2, CYP1A2, RCBTB2, DNTTIP2, MIR146A, RLIM, ZNF169, NUB1,
SNORD17, DNAJB14, RPP38, MIR187, PRDX5, CCNB1IP1, ZNF213, SNORA31, TP53, UBE2Q1, SRFBP1, MRTFA, CACNA1C, RNF216, FBXO46, TRIM59, CNTN2, ENOPH1, SVOPL, FBXW9, LCN9, CYP4V2, MLX, INPP5D, GJC3,
CYTL1, GGA1, STK16, ZNF251, DNM1P35, GGTLC2, PTPRU, OR6S1, PSMD14, ARPC5L, IQCC, COTL1, IRF9, ZNF678, G3BP2, TMEM208, CDH26, SDHAP1, JPH4, GFM1, PSMA6, LINC00115, IFNA5, NDFIP2, SLC25A37,
INF2, LRRC1, CLUH, COPA, RYR1, EMC8, COL23A1, ZNF815P, HIRIP3, MYH7, CCR1, PIP4K2B, TPK1, PMFBP1, MANF, DPYSL2, ZNF689, CEP104, TSC2, THADA, RNF24, MNS1, HADHA, MRPL53, SLFN12L,
YIPF4, SPRY2, PEBP4, LYRM7, LIPC, GSAP, ITK, ERF, MRPL52, TBL2, RAB30, SH3BP1, TSNAX, FBXO32, CAPN12, RAB8A, RPS19, DLD, SVIP, PPP1R3G, SH3BGRL3, DNAJB9, B9D1, LINGO3, KHDRBS1,
NRROS, PPP3CA, NAGK, CINP, MLST8, MEMO1, LGI2, CDC7, FGFBP2, RAB32, PSMD8, SAXO6, GIPR, SYNGAP1, CDV3, ADAMTS13, TNIP2, TMEM150C, FBXL17, RPL19, DTNBP1, MTIF2, COL25A1, NIPA2, GLO1,
INS-IGF2, DENND6A, EHMT1, GNPDA2, SYNRG, MPHOSPH10, B4GALT3, RPL4, ARID3A, STK4, TMEM201, RPS21, RPE, BEX3, RPL12, NPHP4, RTN2, SYPL1, ETV1, TIMM10B, CREG2, SYNJ1, SYN3, BRIX1, ZNF256,
MYEOV, CDK2AP1, SMTN, SYS1-DBNDD2, IZUMO1R, MKS1, RGS12, KIAA1958, CCDC8, MELTF, CHD1, ZNF559, PRKRIP1, SPPL2B, TRA2B, NUDCD1, ATAD3A, ZNF250, SCAMP2, EXOC8, RAB7A, ACOT7, SERPINH1, ASMT, VPS16,
RBM33, DRGX, CHADL, C8orf82, LPXN, MCUR1, CLN5, ZNF3, TOP1, ODF2, ANKRD26, TAOK1, BCL2L13, DPY19L3, ELL, CHD2, PRPF6, YY1, BIRC2, CYB5R4, KDM5A, RPUSD2, ANKH, RASAL3, ACSF3,
DMRTA2, LEMD1, TINF2, CD82, BOLA3, MAP2K2, PLA2G15, SLC35B3, MAPK8IP3, MLKL, SLC25A40, CCAR2, BLOC1S6, RSL24D1, BUB3, AGPAT3, STARD13, RMDN1, HMGCS1, DPP9, ZNF740, RABEP2, GPRIN2, SNRPN, ALOX5,
TIMM17B, KLF17, ME2, FGF14, UBE2Q2, DRC10, MGRN1, TMBIM6, PIGT, NME7, ZNF343, CNDP2, BLMH, SNRNP35, PREX2, GABPB1, NAA50, RHOF, CXCL8, CPLX2, WNT10A, TRIO, COX10, SP2, MITD1,
XKR6, ACSBG2, EHD4, CELA1, ZNF530, SP100, HPCA, RPS26, ZNF497, ZFP36, XCL2, ZNF506, SGPP2, RBM22, LTBP1, RPL31, DRC4, MTA3, RNU11, GPR142, MYLK3, EEIG2, TM2D1, ZNF133, DDRGK1,
RBFOX2, ASGR2, LGALS1, CCDC25, MFSD2A, RICTOR, DCAF11, TMEM223, GSK3A, TAGLN2, CERK, MXD1, ALDOA, ZNF490, TANK, PLAU, WTAP, ZNF268, SIGLEC12, OPCML, APTX, LRRC46, TIPARP, MTHFR, TMEM33,
ITPKB, ARHGEF3, RUFY2, SCP2, MLH1, CUL7, CXCL14, PCOTH, LGALS2, LSM14B, NUDT12, SND1, PLB1, PHLDA2, CST3, B3GAT3, MTFP1, FSCN1, JCAD, TXNDC12, ATAD1, RRAGA, PPID, CYP46A1, ZSWIM3,
PUM3, EMC3, NQO2, EFCC1, SCAMP4, ARSA, AMOTL1, BFSP1, KIN, PIP5K1B, WFIKKN2, SNRPD3, OR2C1, MAFA, ESR2, RPS5, KIF26B, CHSY1, PTPN6, MYL6B, SERPINE2, AP1M1, MAP3K1, UBAP2, NT5C2,
CRLF2, ATP8A1, YIPF5, ILF3, OSCP1, KCNQ2, C1RL, PPIE, TM2D2, ERC2, FAM110A, INPP4B, APC, NBL1, KIF23, IPO7, CXCL17, NOD2, VCF1, SERINC3, SLC3A1, NRAS, TSLIG3A, ABHD10, DYRK1A,
ATG7, SEMA5B, BAG1, ZNF229, NKAP, TATDN1, SH3RF1, MAN2C1, COX6A1, TPPP, TTC9, ZSCAN16, INTS10, CUX2, RHOBTB3, HEATR5A, MTMR14, CDC50A, MAX, CWF19L2, DIMT1, PCBP1, NLRP1, BCCIP, EFNB2,
GLYATL2, SCLT1, DPAGT1, MSRA, CA13, UBE3B, PPCDC, RUFY4, UBE2F, NUDT14, GNLY, DAGLB, ATAD2B, SMC2, MBD3L1, PPIB, AMIGO2, LDLR, PIP4P2, MIS12, RNF41, CD1A, DUS3L, CMAS, ELF1,
KIRREL3, NUCLEOLIN, TKT, LGALS7, ELK4, PFKM, LRRC8B, ERBIN, TIGD6, APCDD1, SRSF6, PSEN1, DCLK3, IGF1R, CEP63, TAF12, NTHL1, TIGD1, GARS1, ANO10, ADAR, DHRS7, ST6GAL1, IZUMO1, MC1R,
FAM111B, LYPD5, KCNF1, FOXJ3, SLC23A2, IFFO2, CDC27, GNAT3, WDR44, DENND6B, ICA1, SPARC, AMZ2, FAM81A, PFDN5, LACTB, RPA3, SLU7, GMNN, ZNF518A, RADIL, NOP16, SUMF2, SECTM1, PRKCE,
VAV2, GALNT17, KHDC4, TMX3, ESPNP, GSPT1, SH2D4B, ARPC1A, SOCS7, EPS8L3, ALKBH8, APOLD1, ZNF837, OPRD1, VSX1, GOSR1, NMI, LCN2, ZNF792, BABAM2, RAB11FIP3, SNHG3, EWSAT1, UTP11, B3GNT7,
ENTREP1, DOP1A, DOT1L, ERLEC1, PLEKHO2, ELMO1, TDP1, TNNI3, PDSS2, FRG1BP, ENG, PTDSS2, ELP1, RUSC2, PLAGL1, CDHR2, ZNF12, PPARD, TMX1, LDHA, POLD4, TRIM62, PRR7, GNA14, CALM3,
ABT1, MMACHC, CRYGN, MYO1D, DDX49, GAS5, PGF, TMSB4XP8, TAX1BP1, COQ3, F2R, RPL36A, DYNC2I1, ZFYVE28, PUS10, DDX42, RAB14, MIR339, TPT1, STT3B, MIR320A, SETD4, VWA8, GUCY1B1, NENF,
GAK, UPF2, PRR25, ARHGEF15, NGEF, GZF1, VMP1, GNG2, GSTO2, SNX1, MFSD1, ECSCR, CAPN5, ZNF248, OTULIN, DELE1, SLC35H1, ACBD5, VPS11, GTF2H5, RNF122, PSMD4, CAPRIN2, APLN, SYK,
PLEKHF1, OR10A5, BUB1, NDUFAB1, KIF6, NEIL1, SLC35E1, P2RY8, RYK, PPCS, SIPA1, DMAC2L, EMG1, MYF6, ALOX5AP, TMF1, CCDC68, GPRC5C, RAB3C, ARF1, ZNF225, ALG1L2, CALU, ZNF773, UBE2N,
NUBP1, PTPRR, SERPINE1, MAST4, CLEC3B, TLNRD1, DNAJC24, NOL10, TPM3, DNM3, GALNS, SLC15A4, ATF1, MIR365B, CD7, SPATS2L, IFT74, AKIRIN2, DEGS2, ZNF684, PEMT, RFLNA, TSPAN5, CTR9, ABCC10,
UBR4, ITPR3, TTYH1, RPRD1B, NARF, NR4A3, NSRP1, GORASP2, POC1A, ANAPC5, CD14, USP1, FGFR4, RPA2, NHERF1, NUAK2, ADCY6, AP2S1, FARS2, PPP1CB, BLTP1, NUP50, PHOSPHO2, HIPK2, RBAK

Experiment (factor, PMID, method, cell type, species): FLI1 21571218 CHIPSEQ MEGAKARYOCYTES HUMAN
